Organism: Sus scrofa
Source: Gene Ontology annotations
Aspect: biological process
Evidence codes: IBA biological aspect of ancestor

Genes annotated directly: involved in, IBA (12):
- MT1C
- MT1E (metallothionein-1E-like)
- MT-2B (metallothionein-2A)
- MT2B
- A0A287AI89
- MT1F
- ATP7B
- MT4 (metallothionein 4)
- MT3 (metallothionein 3)
- MT1D (metallothionein-1E)
- MT1A (metallothionein 1A)
- LOC102166944

GO term: detoxification of copper ion
Any process that reduces or removes the toxicity of copper ion. These include transport of copper away from sensitive areas and to compartments or complexes whose purpose is sequestration of copper ion.
Identifier: GO:0010273
Parent terms: is a detoxification of inorganic compound; part of stress response to copper ion
Child terms with annotated genes: cellular detoxification of copper ion (1)
